# SNAPC5 (small nuclear RNA activating complex polypeptide 5)

Organism: Homo sapiens
Source: ChEA3 tissue library, all tissues
Content: genes co-expressed with the factor in samples of this tissue

Co-expressed genes (300):
ATP5MJ, UQCR11, PSMB1, UQCR10, HYPK, OTUD7B, SLC22A13, NHP2, RP11-288E14.2, ATP5PF, POLR2G, MICOS10, CWC15, SRP14, EMG1, PSMD12, NOP10, TMEM258, NDUFB6, POLR2F, SNRPD2, NDUFB2, TIMM8B, ACOT13, C1orf56,
PARK7, POMP, SNAPC5P1, AC079250.1, GTF2A2, SNRPG, NDUFA5, NDUFA2, RP11-64K7.1, ATP5MG, MRPL36, NDUFA12, COA3, SUMO1, ANAPC11, TOMM5, ELOB, TMEM14B, MRPL46, RP11-90O23.1, GS1-124K5.7, NDUFB8, COPS6, UQCC2, WDR83OS,
NDUFV2, CTD-2623N2.3, CABP4, RP11-133L14.2, RP11-383G10.1, COX7A2, SEM1, ZNF781, COX16, DGUOK, SF3B6, PET100, PSMB6, RPL21P122, UQCRQ, ATP5PO, CHCHD5, NME1, ATP5MC1, COXFA4, ATP5MF, OVCH1, KCNJ14, HTR4, ASCL4,
SCNM1, EXOSC8, STRC, MRPL18, TMA7, RP11-420A21.1, FTLP3, KRTCAP2, FGD6, MRPL27, TXNDC17, SNU13, AC245100.1, DAD1, OR7D2, MRPL33, SNX22, FDPSP8, RPS26P31, LSM3, TRMT112, COX20, TAF12, RP4-725G10.3, RPL36,
FAM185BP, PSMC2, POLR1G, PHPT1, MRPL21, RP11-777J24.1, ACTL11P, P2RX5-TAX1BP3, RPL21P13, TMEM256, ATP5MC2, EEF1AKMT2, AL354828.2, COX7A2L, PIN4, CTC-360J11.4, SSBP1, MSH4, AIMP2, AAMDC, NKAP, RPL34P18, SS18L2, MRPL53, EEF1E1,
NR1I3, TPI1P2, UBL5, HINT1, MRPL22, CLPSL2, IFT22, NDUFB3, SKIC8, HERC2P7, P2RY11, MRPS18C, RP11-23E10.4, RP11-25H11.1, RP11-700F16.2, ZNF37CP, SMIM26, MRPS21, CHMP4A, COX6B1, COX6A1, MIX23, CARD14, RPS26, RPL34P27,
RP11-488L18.3, RP11-111F16.2, RPS14, MRPS15, PANO1, NDUFB10, PFDN5, SNRPC, BCRP2, FAM216A, NDUFA8, CNBP, SLIRP, TSLIG1, POLR3K, COX14, MPI, RP11-286N22.8, RBM7, SERF2, METTL5, RPL36AL, POLR2L, F2RL3, DHRS1,
POLR2I, CYB561D2, COX7B, NDUFC1, MRPL51, EIF1AD, TPRKB, ACP4, ATG12, MED11, AP000936.1, C19orf53, RPL7P19, ROMO1, BCCIP, RP11-162A23.5, NOL12, RP11-553N16.1, PSMA4, COMMD6, NDUFA13, MRPS28, MRPL57, ERVK3-1, PSMA2,
MRPL13, ATP5IF1, GTF3C6, DCAF13, IMMP1L, LAMTOR2, CDC26, VPS29, TMEM242, MCMDC2, EEF1A1P19, DPY30, PCLAF, MTLN, C19orf67, RPLP1, TMEM35B, TOMM6, C11orf58, SYNJ2BP-COX16, ATP5PB, RPL23P11, BOLA2, HNRNPA1P12, SLC50A1,
MRPL20, GPN3, NDUFB4, SPCS2, CIAO2A, TTLL13, SKP1, NDUFV2P1, ZNF814, RP11-252A24.8, COQ2, MRPS7, TTC1, TZMP1, EIF5AL1, UQCC3, RPL18AP15, TMA16, PEX39, MYCBPAP, NDUFA1, LLPH, COX5B, RP11-353H3.1, AC013262.1,
MRPL47, C2orf92, MRPS23, PPIAP11, RCE1, CTD-2521M24.13, NDUFS5, NUTF2, PTRH1, RPL37, NDUFA7, EIF4A1P4, PDZD11, RPL35P2, ZNF80, SNRPA1, PIGBOS1, RFC2, CHMP2A, RP11-289K10.1, RPAIN, RPL34, RNF181, NBDY, UQCRH,
PSMB7, PSMB2, PDCD6IPP2, MKKS, RPUSD3, UBE2L3, RP11-564A8.4, RP11-69H7.2, AC005300.5, ORMDL2, RPL26L1, ISCA2, KGD4, CACYBP, MRPL40, CCDC200, CTSW, BRIX1, CNIH4, TIMM13, EEF1A1P29, LSM5, BANF1, AC004692.5, EMC4
